Gene set: tmem59
Species: Homo sapiens
Database: Harmonizome dataset GeneRIF Biological Term Annotations
Description: transmembrane protein 59. This gene encodes a protein shown to regulate autophagy in response to bacterial infection. This protein may also regulate the retention of amyloid precursor protein (APP) in the Golgi apparatus through its control of APP glycosylation. Overexpression of this protein has been found to promote apoptosis in a glioma cell line. Alternative splicing results in multiple transcript variants. [provided by RefSeq, Feb 2015] (NCBI Entrez Gene Database, 9528)
Set type: biological term
Association: gene-biological term associations from literature-supported statements describing functions of genes
Measurement: association by literature curation

Genes (3):
ATG16L1, TMEM59, MAP1LC3A
